PKN1 (protein kinase N1)
Homo sapiens, KEA3, PhosD.All library

Content: substrates predicted by PhosD

Predicted substrates (646):
ABCA1 ABI3 ABL1 ABL2 AGAP2 AHNAK AKAP13 AKT1 AKT2 ALCAM ALK ANKRD13A ANKRD13B ANKRD28 ANKS1A ANKS1B AP1B1 AP1G1 AP1G2 AP2A1 AP2A2 AP2B1 AP3D1 APBA3 APBB1
APBB2 APBB3 APPL1 APPL2 AR ARAF ARFGEF1 ARHGAP10 ARHGAP26 ARHGAP32 ARHGEF15 ARHGEF2 ARHGEF5 ARHGEF6 ARHGEF7 ARMC8 ARPC1B ASB2 ATAD2 ATAD3A ATP5F1B ATP6V1H ATR ATXN10 AURKA
AURKB AURKC BAIAP2 BARD1 BCAR1 BCL3 BCR BIRC2 BIRC3 BIRC6 BLK BMPR2 BMX BRAF BRAP BTRC BUB3 BZW2 CAMK2D CAMKK1 CARD16 CARD17P CASP1 CASP10 CASP14
CASP3 CASP4 CASP8 CASP9 CD2AP CD79A CDC42BPA CDK1 CDK11A CDK11B CDK14 CDK16 CDK2 CDK20 CDK5 CDK7 CDK8 CDK9 CDKN2A CEACAM1 CENPA CFLAR CHAF1B CHEK2 CHUK
CIP2A CLTC CLTCL1 CNKSR1 CNKSR2 CNOT9 CNTN2 COP1 COPS2 COPS3 CPNE1 CPNE4 CRK CRKL CSE1L CSK CSNK1A1 CSNK1E CSNK2A1 CSRP1 CTNNB1 CTNND1 CTTN CUL1 CUL3
CUL4A CUL4B CYTH2 DCAF1 DCAF7 DDB1 DHX15 DMPK DMWD DNAAF5 DNAH2 DNM2 DOCK4 DOK1 DOK2 DOK4 DOK5 DOK6 DYNC1H1 DYRK1A DYRK1B E2F1 EED EGFR EHMT1
EHMT2 EIF2AK2 EIF2B5 EIF3A EIF3B EIF3E EIF3I EIF4B EIF4G1 EIF4G3 ELAVL1 ELK1 EPB41L2 EPB41L3 EPB41L5 EPHA2 EPS8 ERBB2 ERBB3 ERBB4 ESR1 ESR2 ESRRA EWSR1 EXOC8
EZR FAS FBXW4 FER FES FGR FHL1 FHL2 FLNA FLNB FN1 FOXG1 FOXO1 FOXO3 FOXO4 FRK FUS FYN G3BP1 G3BP2 GAB1 GATAD2A GATAD2B GCN1 GIT1
GIT2 GNB1 GNB2 GNB4 GPRASP2 GPS1 GRAP2 GRB10 GRB14 GRB2 GRB7 GRIP1 GRK2 GSK3B GTF2H1 H1-1 H2AC20 H2AC4 H2AX H2AZ1 H2BC26 H2BC3 H3-4 H3C1 H3C13
H4C16 HCFC1 HCK HEATR3 HIPK4 HLCS HNF4A HNRNPA0 HNRNPA1 HNRNPA1L2 HNRNPA2B1 HNRNPA3 HNRNPAB HNRNPD HNRNPF HNRNPH1 HNRNPM HNRNPR HOMER3 HTT HUNK HUWE1 ICAM1 IGF1R IGFBP3
IGSF8 IKBKE IL2RB ILK INSR IPO11 IPO13 IPO4 IPO5 IPO7 IPO8 IPO9 IRF1 IRF3 IRS1 IRS2 IRS4 ISL1 ITCH ITK ITSN2 JAK1 JAK2 JUP KANK1
KDM1A KIF1A KPNA1 KPNB1 KSR1 KSR2 LATS1 LATS2 LCK LIMK1 LIMK2 LIMS1 LINGO1 LMO4 LRIG1 LRP1 LRRK1 LRRK2 LTK LTN1 LYN MACROH2A1 MAP2K1 MAP2K2 MAP2K3
MAP2K4 MAP2K6 MAP3K1 MAP3K11 MAP3K12 MAP3K14 MAP3K20 MAP3K3 MAP3K4 MAP3K5 MAP3K7 MAP3K8 MAP4K1 MAPK1 MAPK11 MAPK12 MAPK14 MAPK3 MAPK7 MAPK8 MAPK8IP1 MAPK8IP2 MAPK8IP3 MAPK9 MAPKAPK2
MARK1 MARK2 MARK3 MARK4 MAST1 MATR3 MED16 MET MKNK2 MMS19 MNMIP1 MON2 MPHOSPH8 MST1R MTOR MYBBP1A MYBPC2 MYLK MYLK2 NBEAL2 NCAM1 NCAPG2 NCK1 NCK2 NEDD4L
NEK1 NEK6 NF2 NFATC3 NFKB1 NFKB2 NFKBIE NHERF1 NLK NLRC4 NLRP1 NLRP10 NOC2L NOD1 NOD2 NOTCH1 NR0B1 NR0B2 NR1H4 NR2C1 NR2C2 NR2F1 NR2F6 NR3C1 NRG1
NTPCR NTRK2 NUCLEOLIN NUMB NUMBL OXSR1 PABPC1 PAK1 PAK1IP1 PAK2 PAK3 PAK4 PAK6 PAN2 PARD3 PARD6A PARD6B PARD6G PARP10 PATJ PBK PDGFRA PDGFRB PDLIM1 PDPK1
PGR PHLDA1 PIK3C2A PIK3C2B PIK3CA PIK3CB PIK3R1 PIK3R2 PIM1 PKN1 PLA2G4A PLA2G4B PLAA PLCG1 PLCG2 PLCH1 PLD1 PLD2 PLK1 PLK3 PPARG PPARGC1A PPIE PPP2R1A PPP2R1B
PPP2R2A PPP2R2B PPP2R5A PPP2R5C PPP2R5E PRKAA1 PRKACA PRKCA PRKCB PRKCD PRKCE PRKCI PRKCZ PRKD1 PRKD2 PRKDC PRKG1 PRKG2 PRMT2 PRP4K PSMC5 PSMD10 PSMD2 PTK2 PTK2B
PTK6 PTPRB PTPRF PTPRJ PTPRS PXN PYCARD RACK1 RAD51B RAF1 RANBP1 RAP1GDS1 RAPH1 RARA RASA1 RBBP4 RBBP5 RBBP7 RBFOX2 RBM10 RBM14 RBM23 RBM28 RBM39 RBM41
RBM8A RBMX RDX RELA RET RFC4 RFC5 RFX4 RFXANK RGS3 RIMS1 RIMS2 RIOK1 RIOK2 RIOK3 RIPK1 RIPK2 RIPK3 RNF213 ROCK1 ROR1 RORC ROS1 RPA2 RPH3A
RPL23A RPS24 RPS6KA1 RPS6KA2 RPS6KA3 RPS6KA4 RPS6KA5 RPS6KB1 RRP12 RUSC2 RUVBL1 RUVBL2 RXRA SAAL1 SAFB SAFB2 SAMSN1 SCYL2 SDCBP SEC13 SETD1B SF3B1 SFN SGK1 SGK3
SGSM2 SGSM3 SH2B1 SH2B3 SH3GL2 SH3GL3 SH3KBP1 SHC1 SHC2 SHC3 SHC4 SKIC8 SLA SLA2 SMARCC2 SMG1 SMURF1 SMURF2 SNCAIP SNX27 SNX9 SORBS2 SORBS3 SOS1 SOS2
SPTAN1 SPTBN1 SRC SRPK1 SRPK2 SRSF1 SRSF2 SRSF3 SRSF5 SRSF6 SRSF7 STAM2 STAP1 STAP2 STK11 STK26 STK3 STK4 STRAP STRN SYK SYNCRIP TAF15 TAF2 TAF9
TAP1 TARDBP TBK1 TBL1XR1 TBL2 TGFBR1 TGFBR2 TGM2 THADA THRA THRB TJP1 TLN1 TNC TNFRSF1A TNIK TNK2 TNPO1 TNPO2 TNPO3 TNS3 TNS4 TOR4A TRIB1 TRIB3
TRIP12 TRPV1 TRRAP TSC2 TSSK6 TTI1 U2AF2 U2SURP UBASH3A UBASH3B UNC45A VAC14 VAV1 VAV2 VAV3 VCAM1 VCP VRK1 VRK2 WAS WASL WDCP WDR18 WDR20 WDR26
WDR36 WDR5 WDR83 WIPI1 WNK1 XPO1 XPO4 XPO5 XPO6 XPO7 XPOT YES1 YWHAB YWHAE YWHAG YWHAH YWHAQ YWHAZ ZAP70 ZC3H7A ZDHHC17
